# Prolonged QTc Interval, CTCAE

Organism: Homo sapiens
Source: DisGeNET, all sources
Class: Finding

Score 0.1 to 0.3 (25):
ANK2, CALM1, CALM2, CAV1, CAV3, FOS, KCNE1, KCNH2, KCNJ5, KCNQ1, MECP2, PPARG, SCN4B, SCN5A, SCN10A, SNTA1, NOS1AP, KCNE2, AKAP9, TRDN, AGPAT2, BSCL2, TNNI3K, TANGO2, CAVIN1

UMLS: C1963217
